# phototransduction, UV

Organism: Mus musculus
Source: Gene Ontology annotations
Aspect: biological process
Evidence codes: IEA electronic annotation; IMP mutant phenotype; ISO sequence orthology

The sequence of reactions within a cell required to convert absorbed photons from UV light into a molecular signal; ultraviolet radiation is electromagnetic radiation with a wavelength in the range of 10 to 400 nanometers.

Genes annotated directly (1):
- Opn5 (opsin 5): involved in, IMP PMID:22043319; IEA; ISO

Identifier: GO:0007604
Synonyms: phototransduction, ultraviolet light; phototransduction, ultraviolet radiation; phototransduction, UV light; phototransduction, UV radiation
Parent terms: is a phototransduction; is a detection of UV; is a cellular response to UV
